Organism: Danio rerio
Source: FishEnrichr library Phenotype GeneRIF Predicted zscore
Set type: genes predicted for the term from their co-expression with genes already linked to it

Genes (64):
- appa (amyloid beta precursor protein a)
- appb (amyloid beta precursor protein b)
- bhlhe22 (basic helix-loop-helix family, member e22)
- cacna1aa (calcium voltage-gated channel subunit alpha1 Aa)
- cacna1ab (calcium voltage-gated channel subunit alpha1 Ab)
- cacng2a (calcium voltage-gated channel auxiliary subunit gamma 2a)
- ccdc136b (coiled-coil domain containing 136b)
- chd5 (chromodomain helicase DNA binding protein 5)
- clstn1 (calsyntenin 1)
- cntn1b (contactin 1b)
- cplx2a (complexin 2a)
- crhb (corticotropin releasing hormone b)
- cyp26b1 (cytochrome P450 family 26 subfamily B member 1)
- diras1a (DIRAS family GTPase 1a)
- diras1b (DIRAS family GTPase 1b)
- dmxl2 (Dmx like 2)
- dpysl3 (dihydropyrimidinase like 3)
- egr2b (early growth response 2b)
- en2a (engrailed homeobox 2a)
- eno2 (enolase 2)
- epha4a (eph receptor A4a)
- fabp7a (fatty acid binding protein 7, brain, a)
- fez1 (fasciculation and elongation protein zeta 1 (zygin I))
- gabrb2a (gamma-aminobutyric acid type A receptor subunit beta2a)
- gap43 (growth associated protein 43)
- gh1 (growth hormone 1)
- gja1b (gap junction protein alpha 1b)
- glra1 (glycine receptor, alpha 1)
- id2a (inhibitor of DNA binding 2a)
- jun (Jun proto-oncogene, AP-1 transcription factor subunit)
- kif1b (kinesin family member 1B)
- lurap1 (leucine rich adaptor protein 1)
- mbpa (myelin basic protein a)
- mlc1 (modulator of VRAC current 1)
- mstna (myostatin a)
- mtbl (metallothionein-B-like)
- ndrg4 (NDRG family member 4)
- neurod1 (neuronal differentiation 1)
- nog2 (noggin 2)
- nr2f1a (nuclear receptor subfamily 2, group F, member 1a)
- nsfa (N-ethylmaleimide-sensitive factor a)
- ntn1b (netrin 1b)
- nxph1 (neurexophilin 1)
- olfm1a (olfactomedin 1a)
- oxt (oxytocin)
- pgk1 (phosphoglycerate kinase 1)
- pomca (proopiomelanocortin a)
- rac3b (Rac family small GTPase 3b)
- robo2 (roundabout, axon guidance receptor, homolog 2 (Drosophila))
- s100b (S100 calcium binding protein, beta (neural))
- s1pr1 (sphingosine-1-phosphate receptor 1)
- scn8aa (sodium channel, voltage gated, type VIII, alpha subunit a)
- shox (shox homeobox)
- slc17a7a (solute carrier family 17 member 7a)
- slc1a2b (solute carrier family 1 member 2b)
- slc6a5 (solute carrier family 6 member 5)
- smtlb (somatolactin beta)
- snap25a (synaptosome associated protein 25a)
- sptan1 (spectrin alpha, non-erythrocytic 1)
- stc1 (stanniocalcin 1)
- synj1 (synaptojanin 1)
- vamp2 (vesicle-associated membrane protein 2)
- vat1 (vesicle amine transport 1)
- zbtb4 (zinc finger and BTB domain containing 4)

Set: renal water transport
